Organism: Rattus norvegicus
Source: ChIP-Atlas target genes
Method: ChIP-seq peaks within 1 kb of the transcription start site, averaged over public experiments; at most 1,000 genes are listed

Genes ranked by mean peak score (999):
Rpl9, Lias, Trmt5, Slc38a6, Pinx1, Abcf2, Slc35g2, Smu1, Pde11a, Icam1, Capn12, Ccdc107, Plscr3, Kif21a, Plac8, Erich4, Proz, Gemin6, RT1-N2, RT1-N1, Rars2, Orc3, Ces4a, Fam110c, Abhd18,
Dnajc6, Nipsnap1, Rnps1, Selenop, Ciao3, Gata4, Parg, Spr, Brwd1, Rdh14, Qrfp, Rnf215, F5, Mep1a, Pdia5, Strap, Qprt, Tmem41a, Pklr, Nufip1, Gpalpp1, Ltbp4, Iyd, Ncoa4, Rmdn3,
Ube2n, Itpripl1, Cpq, Gns, Eci3, Itga1, Ino80e, Hirip3, Kitlg, Amacr, Ticam2, Elp1, Aspdh, Cideb, Lekr1, Myo7b, Tex36, Shpk, Ctns, C8h15orf61, Atp5f1b, Dnajc22, Lpgat1, Riok3, Commd8,
Mthfs, Tmem183a, Nhlrc2, Map3k11, Tkfc, Pex11g, Perp, Ccdc33, Sbsn, Cpm, Nsmce4a, Mov10, Gchfr, Trpv4, Zfp292, Fam107b, RGD1311745, Kif15, Rin3, Sult1c2, Wdfy1, Rps3a, Slc35a4, Apbb3, Nyap1,
Mon2, Ganab, Pcyt2, Abcb4, Acadl, Sec63, Ndufv3, Adra1a, Emc10, Tbcd, Pdxp, Akr7a2, LOC100362981, Dnttip1, Morn2, Lztfl1, Tenm4, Napa, Herpud1, Pnrc1, Emid1, Igsf9, Mgat1, Slc7a7, Lztr1,
Ctsh, Mbd2, Ldb3, C13h1orf115, Slc10a5, Susd2, Nek2, Ino80c, Nherf4, Nos1ap, Steap2, Cndp2, Lrp11, Slc30a2, Arhgap10, Pigm, Il7, Lgals2, Eif3c, Sepsecs, Abca15, Rhpn1, Agxt2, Ryr2, Rcan1,
Isoc1, Mmp11, Ankef1, Phkg1, Ppox, Nr1i2, Amn, Ptprf, Fn3k, Sod3, Vwce, Mppe1, Nid2-ps16, Chka, Ap3m1, Adk, Fbp1, Xylb, Ces2h, B4galt3, Tm6sf2, Inhbe, Dnajc19, Rbks, Babam2,
Sult1b1, Hps5, Gtf2h1, Palm, F3, Pink1, Hpdl, Foxe1, Slc23a3, Pllp, Hacl2, Tmt1b, Spo11, Naglt1, Coq9, Ciapin1, Smarcc1, Add1, Pelo, Eif4enif1, Tubgcp5, Pdik1l, Afap1, Smlr1, Smpd4,
Nudcd1, Eny2, Lzts3, Nqo2, Dgcr2, Riok1, Cage1, Slc29a3, Arl6ip5, Cycs, Hist2h2aa3, Zfp629, Tomm20, Tmem17, Sord, Grb7, Gadd45a, Zfp879, Prss30, Phf5a, Aco2, Abcb6, Tbx6, Abcc6, Zfp865,
Isca1, Hnf1a, Herc3, Gdi2, Decr2, Cyp4f1, Vil1, Cpn1, Rnf19a, Mtfmt, Top1, Pdgfb, Stpg2, Kiaa0930, Glul, Fam13a, Sf3b1, Plpp2, Slc23a1, Mef2b, Abcd3, Slc16a4, Map7, Zc3h7b, Neurl2,
Ctsa, Ogdh, Esyt2, Aldh1a1, Irf3, Bcl2l12, Dnajc24, Sypl2, Gstt3, Cdhr5, Preb, Il22ra1, Fitm2, Emx2, Gabarapl1, Mapk6, Trappc8, Jrk, Snrnp70, Hsd17b11, Ankrd37, Faahl, Faah, Cct7, Ap1b1,
Vps33a, Dennd2d, Xdh, Nagk, Abca7, Rin2, Pabpn1, Rrm1, Tra2b, Fam110a, Smagp, Trim32, Ca7, Atp5mc2, Hook2, Arfgef2, Abcg3l3, Scpep1, Chtop, Slc17a2, Trak2, Stradb, Nedd9, Kctd1, Trim65,
Zkscan3, Abl1, Rnf13, C5h1orf174, Gdf15, Pck1, Tmem14c, Caps2, Gpt, Wfdc2, Pygm, N4bp2l2, Haao, Zdhhc1, Gde1, Mmp24os, Pard6a, Ccsap, Acd, Ifngr1, Hsd17b1, Proca1, Tdrkh, Sugct, Mplkip,
Prkacb, Raet1ll1, Got2, Eif5, Phyh, Igfbp1, Prdx6, Tmprss13, Slc25a1, Mvb12a, Asah1, Polr2h, Klf15, Eprs1, Cpped1, Aldh3b1, Rig1, Akr1c19, Pdk4, Pabpc4, Lrp3, Msrb1, Trmt112, Prdx5, Slc49a3,
Inafm1, Vps29, Rad9b, Slc30a1, Slc25a25, Hus1, Aldh8a1, Pipox, Calml4, Bod1, Eif2ak2, Dgat1, Slc6a8, Zbtb43, LOC499584, Cyp24a1, Xbp1, Tatdn3, Nsl1, Aadat, Gsdme, Uap1l1, Tmem205, Gin1, Tnfrsf14,
Galm, Rnf8, Maip1, Errfi1, Rassf7, Zfyve16, Gja10, Eya3, Mtarc1, Ap2s1, Fbxw5, Dlst, Atat1, Slc2a5, Rnh1, Scamp5, Eef2, Bpnt1, Lrp2, Hmgn5, Ank3, Mical2, Mgat3, Tdg, Dnajc13,
Ccdc68, Zc3h6, Dnpep, Hdac1, Ahcy, Dao, Asb7, Arhgef16, Misp3, Sstr1, Spata2L, Ndufaf4, Sesn1, Cep57l1, Rptor, Surf4, Stkld1, Igsf8, Ier3, Flot1, Mettl15, Zrsr2-ps1, G6pc1, Hint3, Mrpl35,
Slc2a9, Gcc2, Cluh, Gtf3c2, RT1-CE7, RT1-CE11, Trmt2a, Ranbp1, Slc19a3, Zfp263, Slc34a3, Aars2, Rab32, Creb3l3, Scaf4, Serpinc1, Ntsr2, Gsta3, Cnn3, Adtrp, Cog7, Ap1ar, Scrn2, Snx8, Cyp1a1,
Fgfr4, Zswim4, Pold3, Nedd8, Gmpr2, Ddx18, Pdzk1, Gar1, Rere, Stard7, Erf, C1qtnf1, Them7, Fktn, Sptlc1, Msh3, Dhfr, Tmem25, Unc5d, Slc26a8, Mapk14, Rbm48, Pex1, Msra, Abcg3l4,
Abcg3l2, Abcg3l1, Gnpda1, Vmac, Ndufa11, Trim31, Slc34a1, Ilrun, Det1, Jup, Dnaja2, Dnajc11, Nap1l4, Zyx, Gss, Marchf6, Dpp8, Exosc5, Bckdha, Tmem174, Plaat3, C1h19orf47, Lactb2, Mcfd2, Slc19a1,
Hacl1, Vps26b, Ncapd3, Tmigd1, Ptbp1, Zfp951, Crebrf, Septin12, Dgka, Tmem167b, Cubn, Chpt1, Exo5, Ugdh, Elk4, Triap1, Mars1, Snx13, Rrp1, Stard10, Rab11a, Daglb, Pkp2, Cish, Mst1r,
LOC500877, Cdh1, Bmal1, Zfp7, Iah1, Acadm, Washc2c, Dffb, Cep104, Wdr45b, Bcl2l13, Guf1, Syne4, Tmem63a, Cyp2d4, Slc3a1, Pgm1, Rps6ka1, Pkig, Leap2, Usp7, Tlr12, Stx4, Jtb, Nat8f3,
Setd6, Man2c1, Card10, Slc17a6, Ppp1r11, Ptk2b, Tef, Aqp11, Gpr107, Fxyd2, Zer1, Gsto1, Aco1, Cryl1, Galnt1, Man2b1, Necap1, Nek6, Gstm4, Pwp1, Pnpla3, C7h8orf82, Tpk1, Rab1a, Gatc,
Pole3, Nfe2l2, C5h9orf43, Atp5mc3, Slc5a9, Erg28, Alg14, Psmb2, Pstpip2, Abhd14b, Abhd14a, Atp6v0e1, Slc12a8, Prmt1, Ggt5, Xpnpep2, Mtmr4, Mrpl2, Klc4, Hsd17b4, Tfcp2l1, Maf, Cldn2, Ccs, Ccdc87,
Camsap3, Spice1, Vezf1, Rpl3, Ppt1, Nrp1, Zfp672, Marchf8, Crnkl1, Zcchc8, Gstt1, Hebp1, Vill, Mef2a, Parp16, St6gal1, Slc6a20a, Copg1, Retreg1, Wwox, Nsdhl, Gucy1a2, Ncoa5, Tmem222, Asgr1,
Zfp384, Mrpl11, Rpp14, Bhmt, Pip4p1, Dcxr, Ndufaf5, Esf1, Baiap2l2, Scamp2, Rasl10b, Naprt, Rras, Tiprl, Xkr5, Bdh2, Ip6k1, Cdk11b, C4a, Nmt1, Ntf3, Atp5mc1, S100a13, S100a1, Tob2,
Exoc3l4, Rwdd2b, Cntnap1, Ccr10, Ccdc63, Gtf3c4, Ddx31, Hnrnpf, Hmga1, Rab3ip, Gphra, Hes6, Khdrbs1, Furin, Stxbp6, Dnajb11, Traf4, Hcn3, Vdac1, Pnmt, Lrrfip2, Ube2c, Rbm4b, Ptgds, Csnk1a1,
Gcdh, Olfml1, Wtap, Snx17, Eif2b4, Fancd2os, Enpp3, Hdhd3, Lhpp, Trim15, Thumpd3, Bdnf, Ubqln4, Rtkn2, Lamtor2, Tmem41b, Acsm2, Myo5b, Btd, Dact2, Mfsd1, Naxd, Serpinf2, Slc24a4, Irf4,
Txnrd1, Slc35d1, Chp2, Tmem140, Gsr, Trappc3, Akr1b10, Hivep1, Bloc1s1, Prodh2, Stau1, Bbox1, Lypla1, Tspan14, Ptafr, Ndufb8, Rpl36a, Cep15, Dnajc3, Cat, Ppa1, Dhtkd1, Ptpn21, Eci2, Parp2,
Eif4ebp2, Sf1, Idh1, Gsta5, Ago4, Syvn1, Wipi1, Serinc5, Decr1, Mvk, Spg11, Slc31a1, Slc25a51, Gipc2, Rexo1, Hgfac, Vamp3, Abhd2, Tm7sf2, Tmigd3, Incenp, Tollip, Scoc, Erlin2, Vcpip1,
Rad52, Tmem79, Hsh2d, Eno1, Klhl29, Apobec1, Ranbp2, Selenoo, Pum1, Kmo, Cox18, Atp6v1c1, Eif6, Dnmt3a, Plek2, Cfl1, Cert1, Qsox2, Gsk3a, Apoc3, Clcn3, Timp4, Dnaaf5, Clcn6, Sh3gl2,
Rabggtb, Dut, Cpt2, Me3, Flad1, Commd4, Usp49, Slc7a9, Pdxk, Cdk6, Upk2, Cmbl, Arl4a, Fkbp1a, Tmem134, Nrg1, Hspe1, Hspd1, Apoe, Ppme1, Dhx38, C2cd3, Ssna1, Anapc2, Clic4,
Cldn15, Recql4, Lrrc14, Catsperg, As3mt, Hpd, Mob4, Dph5, Hnrnpd, Gga1, Enpp6, Mtf2, Scn4a, RT1-A2, Dnaaf4, Rbm17, Mrpl15, Cldn22, Accs, Ubqln1, Palb2, Dctn5, Rbbp4, Apoc2, Nuf2,
Dus2, Ddx28, Prkab1, Erbb3, Clmn, Sack1h, Cops8, Zc3h12d, Arih1, Proser1, Ppwd1, Cenpk, Ash2l, Acox2, Ephx1, Dhx33, Agrn, Upb1, Ubb, Anxa11, Ntan1, Ablim1, Meiob, Ldlrap1, Slc35b4,
Wsb1, Vma12, Prpf3, Mrpl20, Serf2, Abhd10, Dot1l, Myo7a, Vav2, Rarg, Eapp, Rassf8, Scfd2, Mlxipl, Dpp4, Robo3, Chdh, Mrpl40, Hira, Cryz, Otulin, Mrm3, Gsta6, Glod4, Dele1,
Pten, Ppp2r5b, Mgst1, Ube3a, Ogt, Ndufs1, Eef1b2, Gtf2h5, Bach1, Fah, Slc22a18, Ddc, Eef1a1, Mapk7, Spryd4, Txndc2, Slc28a1, Pc, Abt1, Plcl1, Arf4, Akr7a3, Qng1, RT1-CE10, Cidec,
Zfp112, Tubgcp3, Serp1, Eif2a, Cep112, Txndc17, Rpl34, Timm17a, Bloc1s2, Yipf4, Virma, Glt6d1, Erlin1, Enpp1, Ndufb6, Fbp2, Tdrd3, Osr2, Ppp6r3, Dqx1, Cisd3, Aldh6a1, Nptn, Sec14l5, Entpd2,
Cpt1a, Tmed4, Rem2, Eif4b, Wdr70, Nop9, Il20ra, Dhrs1, Oplah, Pdk3, Mertk, Doc2a, Prxl2b, Mageh1, Inhbc, Tgfbrap1, Tslig2, Dpp9, Afg2a, Nudt6, Ulk3, Slc25a10, Slc9d1, Dcun1d2, Trpm7,
Dnajc25, Epcam, Dvl1, Arl6ip4, Tm2d1, Patj, Cks2, Tbca, Tbl3, Atmin, Plbd2, Cep120, Cldn24, Ehhadh, Acmsd, Wnk4, Esrrg, Lonp1, Cbr4, Gtf2h3, Eif2b1, Tbc1d10b, Stt3a, Rcbtb1, Abracl,
Slc13a2, Pcid2, Cul4a, Rps6ka2, Cx3cl1, Ap5b1, Mrpl22, Bud13, Ccdc171, Ppp4r3a, Golim4, Mpv17, Galnt14, Slc25a16, Map10, Acy3, Bola3, Ndufc2, Luc7l3, Stx8, Cfap52, Arcn1, Trim59, Prpf6

Factor: Hnf4a (hepatocyte nuclear factor 4, alpha)
